microRNA set: Lynch Syndrome
Species: Homo sapiens
Database: miEAA, HMDD precursor

microRNAs (1):
hsa-mir-155
